Organism: Homo sapiens
Source: miEAA, miRTarBase mature

microRNAs (1):
hsa-miR-335-5p

microRNA set: NDP
